GO term: zinc ion import into Golgi lumen
Species: Mus musculus
Database: Gene Ontology annotations
Description: The directed import of zinc(2+) from the cytosol across the Golgi membrane into the Golgi lumen.
Identifier: GO:1904257
Synonyms: cytosol to Golgi apparatus zinc transport; zinc II ion import across Golgi membrane; zinc ion import across Golgi membrane; zinc ion import into Golgi apparatus; zinc(2+) import across Golgi membrane
Parent terms: is a zinc ion import into organelle; is a cytosol to Golgi apparatus transport
Aspect: biological process
Evidence codes: IBA biological aspect of ancestor; IDA direct assay; IEA electronic annotation; ISO sequence orthology; ISS sequence or structural similarity

Genes annotated directly (3):
- Slc30a5 (solute carrier family 30 (zinc transporter), member 5): involved in, ISS; IBA; IEA; ISO
- Slc30a6 (solute carrier family 30 (zinc transporter), member 6): involved in, ISS; IEA; ISO
- Slc30a7 (solute carrier family 30 (zinc transporter), member 7): involved in, IDA PMID:12446736; IDA PMID:17720550; IBA; IEA; 1 more
